Curated Gene Ontology annotations of one organism
Evidence codes: EXP inferred from experiment

plasma membrane-derived thylakoid membrane (cellular component, GO:0031676)
- petE (Plastocyanin): located in, EXP PMID:2537099

Organism: Microcystis aeruginosa
